Gene list: ZNF251 human tf ARCHS4 coexpression
Species: Homo sapiens
Database: Enrichr library ARCHS4 TFs Coexp
Set type: genes whose expression correlates most with the named gene across public RNA-seq samples
Resource: http://amp.pharm.mssm.edu/archs4

Genes (299):
AASDHPPT, AC006011.4, AC022182.2, AC092066.6, AC093166.3, AC108868.3, AC133644.3, ACTG1P23, ADGRL3, AEBP2, ALG11, ANKRD20A11P, ANKRD20A9P, ANKRD36B, ANKRD36C, ANKUB1, ARID4A, ARK2C, ARL3, ARRDC3, ARRDC4, ATP5PBP5, ATRX, BAZ2B, BCLAF3,
BRD10, BTF3L4, C14orf93, C2orf92, CALM2, CAMK2D, CCAR1, CCDC150, CCDC169, CCDC200, CCDC38, CCDC90B, CCP110, CD24P4, CDON, CEACAM19, CELF2, CEP15, CEP170, CEP170P1, CEP350, CHCHD6, CHD7, CHD9, CLCN3P1,
CNGB3, CNOT10, CNOT2, CPLANE1, CPNE2, CPSF3, CRB1, CRCP, CSNK1A1, CTC-412M14.5, CTD-2206N4.4, CTD-2266L18.1, CTTNBP2, CWC27, CXADR, CYP4F24P, DAAM1, DAB1, DDX50P1, DORIP1, DPYSL2, DSN1, DTD2, DUSP8P5, EFNA5,
EHHADH, EIF1B, ELAVL4, EML6, ENPP7P4, ENPP7P7, ENPP7P8, ERCC6L2, ETNK1, FAM110B, FAM13C, FAM234B, FAM241B, FBXO21, FBXW11P1, FCRL5, FGF9, FOXG1, FSBP, GABRG2, GDAP1L1, GDPD1, GINS4, GNAI3, GNPDA2,
GPR22, GPR75-ASB3, GPRASP2, GSTM3, HCFC2, HEY2, IARS2P1, ID4, IGDCC4, INSL6, INSR, IRAK1BP1, ITGA2, IZUMO1, KALRN, KIAA0408, KLF8, KMT2A, KRT18P51, LCOR, LDHC, LIX1, LLNLR-285B5.1, LRRC49, MAGED2,
MAP1B, MARCHF6, MCPH1, METTL22, MFAP1, MIR1915HG, MLLT11, MORF4L1, MRLN, MRPS21P8, MSANTD1, MTCO1P18, MTCO3P29, MTND1P32, MTND5P13, MTSS1, MYEF2, NAA15, NAB1, NARF, NAV3, NHSL1, NIN, NINL, NKTR,
NMT2, NREP, NSUN6, NUDT3, ODR4, OR11A1, OR4A14P, OTUD6A, PAFAH1B2, PALM2AKAP2, PCDH11Y, PCDHA10, PCDHA9, PCDHGA8, PCMT1, PGAP1, PNMA8A, PNPLA5, PODNL1, POGLUT2, POGZ, POLB, POLI, POLR2D, PPP1CB,
PPP1R9A, PRPF40B, PRPSAP2, PSMA2P1, PSMD12, PSMD12P1, PTBP2, PTCHD1, PUM2, RAD52, RANBP17, RARS2, RBBP4, RBBP7, RBM41, RBM44, RBMXP1, RIF1, RIMKLB, RMDN1, RP11-19G24.2, RP11-346M5.1, RP11-357G3.2, RP11-409K15.1, RP11-435F17.3,
RP11-515E23.1, RP11-51L5.3, RP11-526D8.11, RP11-52B19.1, RP11-646I6.3, RP3-363L9.1, RP5-1107A17.2, RP5-961K14.1, RPF2P1, RPL21P23, RPL7L1P1, RPL7P17, RUNX1T1, SAR1A, SBSPON, SCMH1, SDK2, SEC14L3, SECISBP2, SERINC1, SHC4, SLC25A14, SLC30A2, SLC39A10, SLITRK1,
SMAD9, SMC3, SOX11, SOX4, SRFBP1, SRGAP2, SRGAP2B, SRGAP2C, SSU72, STMN1, STRN3, SYNE2, SYT14, TAF1, TBC1D24, TBL1XR1, TCEA2, TCF4, TENM4, TFG, TIA1, TIAL1, TIMM9, TM2D3, TMEM131,
TMEM138, TMEM33, TMEM68, TOMM20L, TRAPPC2, TTC3, TTC9B, TTL, TUBA1A, TUBGCP5, TULP4, TUT4, UBE2Q2P1, UBE2Q2P2, UBE2QL1, UBE2V2, UBE3A, UBR2, UCN, ULBP2, USP11, USP9YP3, UTP25, VDAC1P3, VDAC1P7,
VEZT, WNK3, XCR1, YPEL1, YWHAZ, ZBTB37, ZC4H2, ZCCHC12, ZFAND6, ZFP64, ZNF117, ZNF148, ZNF280C, ZNF286A, ZNF286B, ZNF292, ZNF442, ZNF454, ZNF512, ZNF548, ZNF559, ZNF662, ZNF674, ZNF738
